Gene set: GOBP_NEGATIVE_REGULATION_OF_MACROPHAGE_CYTOKINE_PRODUCTION
Species: Mus musculus
Database: MSigDB 2026.2.Mm, GO biological process
Description: negative regulation of macrophage cytokine production
Exact source: GO:0010936

Members (5):
Cuedc2, Irak3, Tgfb1, Tgfb2, Tgfb3
